Disease: polyhydramnios
Species: Drosophila melanogaster
Database: Alliance of Genome Resources disease annotations
Description: A placenta disease that is characterized by an excess of amniotic fluid in the amniotic sac.
Identifier: DOID:8488
Synonyms: hydramnios
Parent terms: is a placenta disease
Child terms with annotated genes: polyhydramnios, megalencephaly, and symptomatic epilepsy (1)
Evidence codes: IEA electronic annotation

Associated genes (1):
- CG4467 (uncharacterized protein): marker via orthology, IEA based on LNPEP (Hsa)

Further genes annotated to more specific terms (1):
- Stlk (Ste20-like kinase)
